# quercetin

Organism: Homo sapiens
Source: DrugCentral

Targets (110):
- ALOX15 (arachidonate 15-lipoxygenase): pIC50 5.66; enzyme
- CDK5 (cyclin dependent kinase 5): pIC50 4.64; kinase
- CALM3 (calmodulin 3): pIC50 4.89; cytosolic other
- CALM1 (calmodulin 1): pIC50 4.89; cytosolic other
- MMP13 (matrix metallopeptidase 13): pIC50 5.07; enzyme
- CDK2 (cyclin dependent kinase 2): pIC50 4.4; kinase
- CYP19A1 (cytochrome P450 family 19 subfamily A member 1): pIC50 7.92; enzyme
- CA9 (carbonic anhydrase 9): pKi 5.15; enzyme
- CDK4 (cyclin dependent kinase 4): pIC50 4.21; kinase
- CTRB1 (chymotrypsinogen B1): pIC50 4; enzyme
- PIK3R1 (phosphoinositide-3-kinase regulatory subunit 1): pIC50 5.42; kinase
- ABCC1 (ATP binding cassette subfamily C member 1 (ABCC1 blood group)): pKi 5.62; transporter
- AVPR2 (arginine vasopressin receptor 2): pIC50 5.2; gpcr
- SYK (spleen associated tyrosine kinase): pIC50 4.7; kinase
- PKN1 (protein kinase N1): pIC50 5.24; kinase
- BCHE (butyrylcholinesterase): pKi 4.17; enzyme
- MMP12 (matrix metallopeptidase 12): pIC50 4.99; enzyme
- RET (ret proto-oncogene): pIC50 4.11; kinase
- CCNB3 (cyclin B3): pIC50 4.12; kinase
- ELAVL1 (ELAV like RNA binding protein 1): pIC50 5.85; unclassified
- CCND1 (cyclin D1): pIC50 4.21; kinase
- AXL (AXL receptor tyrosine kinase): pIC50 6.02; kinase
- ELAVL3 (ELAV like RNA binding protein 3): pIC50 5.75; unclassified
- NUAK1 (NUAK family kinase 1): pIC50 5.29; kinase
- MMP2 (matrix metallopeptidase 2): pIC50 5.18; enzyme
- CA2 (carbonic anhydrase 2): pKi 5.6; enzyme
- EPHX2 (epoxide hydrolase 2): pIC50 4.47; enzyme
- HIF1AN (hypoxia inducible factor 1 subunit alpha inhibitor): pIC50 4.99; enzyme
- AKT1 (AKT serine/threonine kinase 1): pIC50 5.27; kinase
- PLK1 (polo like kinase 1): pIC50 5.24; kinase
- SORD (sorbitol dehydrogenase): pIC50 4.45; enzyme
- CALM2 (calmodulin 2): pIC50 4.89; cytosolic other
- CCNB2 (cyclin B2): pIC50 4.12; kinase
- CA5A (carbonic anhydrase 5A): pKi 5.17; enzyme
- CSNK2A1 (casein kinase 2 alpha 1): pKi 5.93; kinase
- FLT3 (fms related receptor tyrosine kinase 3): pIC50 6.23; kinase
- CYP2C8 (cytochrome P450 family 2 subfamily C member 8): pIC50 5.46; enzyme
- PYGL (glycogen phosphorylase L): pIC50 5.32; enzyme
- GSK3A (glycogen synthase kinase 3 alpha): pIC50 5.68; kinase
- DPP4 (dipeptidyl peptidase 4): pIC50 4.49; enzyme
- AURKB (aurora kinase B): pIC50 6.04; kinase
- DAPK1 (death associated protein kinase 1): pIC50 5.05; kinase
- ADORA3 (adenosine A3 receptor): pKi 4.52; gpcr
- MAOB (monoamine oxidase B): pIC50 4.05; enzyme
- PIK3CG (phosphatidylinositol-4,5-bisphosphate 3-kinase catalytic subunit gamma): pIC50 4.86; kinase
- MET (MET proto-oncogene, receptor tyrosine kinase): pIC50 6.24; kinase
- EGFR (epidermal growth factor receptor): pIC50 6.05; kinase
- CA5B (carbonic anhydrase 5B): pKi 4.92; enzyme
- PTGS2 (prostaglandin-endoperoxide synthase 2): pIC50 4.54; enzyme
- MMP3 (matrix metallopeptidase 3): pIC50 5.25; enzyme
- CA4 (carbonic anhydrase 4): pKi 5.1; enzyme
- PLA2G1B (phospholipase A2 group IB): pIC50 5.7; enzyme
- KDR (kinase insert domain receptor): pIC50 6.55; kinase
- PTPN1 (protein tyrosine phosphatase non-receptor type 1): pIC50 4.63; enzyme
- CA12 (carbonic anhydrase 12): pKi 5.03; enzyme
- CA14 (carbonic anhydrase 14): pKi 5.27; enzyme
- CDK5R1 (cyclin dependent kinase 5 regulatory subunit 1): pIC50 4.64; kinase
- CCR4 (C-C motif chemokine receptor 4): pIC50 5; gpcr
- ABCG2 (ATP binding cassette subfamily G member 2 (JR blood group)): pIC50 5.16; transporter
- CA3 (carbonic anhydrase 3): pKi 5.09; enzyme
- CA7 (carbonic anhydrase 7): pKi 5.32; enzyme
- CA6 (carbonic anhydrase 6): pKi 5.21; enzyme
- CDK6 (cyclin dependent kinase 6): pIC50 4.6; kinase
- BACE1 (beta-secretase 1): pKi 4.85; enzyme
- ELANE (elastase, neutrophil expressed): pKi 4.92; enzyme
- CA1 (carbonic anhydrase 1): pKi 5.57; enzyme
- GPR35 (G protein-coupled receptor 35): pIC50 4.81; gpcr
- LCK (LCK proto-oncogene, Src family tyrosine kinase): pIC50 4.89; kinase
- TRPC5 (transient receptor potential cation channel subfamily C member 5): pIC50 5.19; ion channel
- PLAU (plasminogen activator, urokinase): pIC50 4.92; enzyme
- NEK2 (NIMA related kinase 2): pIC50 5.24; kinase
- APP (amyloid beta precursor protein): pIC50 5.1; unclassified
- F2 (coagulation factor II, thrombin): pKd 7.41; enzyme
- NEK6 (NIMA related kinase 6): pIC50 5.37; kinase
- GLO1 (glyoxalase I): pIC50 5.49; enzyme
- BRAF (B-Raf proto-oncogene, serine/threonine kinase): pIC50 5.12; kinase
- IP6K2 (inositol hexakisphosphate kinase 2): pIC50 6.16; kinase
- ALK (ALK receptor tyrosine kinase): pIC50 5.48; kinase
- DRD4 (dopamine receptor D4): pKi 5.11; gpcr
- CDK1 (cyclin dependent kinase 1): pIC50 6.35; kinase
- PTK2 (protein tyrosine kinase 2): pIC50 5.92; kinase
- PIM1 (Pim-1 proto-oncogene, serine/threonine kinase): pKd 7.6; kinase
- MPO (myeloperoxidase): pIC50 5.9; enzyme
- CXCR1 (C-X-C motif chemokine receptor 1): pIC50 5.35; gpcr
- ACHE (acetylcholinesterase (Yt blood group)): pKi 4.42; enzyme
- IGF1R (insulin like growth factor 1 receptor): pIC50 6.52; kinase
- GSK3B (glycogen synthase kinase 3 beta): pIC50 5.7; kinase
- IPMK (inositol polyphosphate multikinase): pIC50 5.64; kinase
- MMP9 (matrix metallopeptidase 9): pIC50 5.79; enzyme
- SLC2A2 (solute carrier family 2 member 2): pIC50 4.92; transporter
- HSD17B2 (hydroxysteroid 17-beta dehydrogenase 2): pIC50 5.81; enzyme
- CTRC (chymotrypsin C): pIC50 4; enzyme
- ALOX12 (arachidonate 12-lipoxygenase, 12S type): pIC50 6.36; enzyme
- CD38 (CD38 molecule): pIC50 4.42; tumour-associated antigen
- XDH (xanthine dehydrogenase): pIC50 5.58; enzyme
- PREP (prolyl endopeptidase): pIC50 4.89; enzyme
- CYP1B1 (cytochrome P450 family 1 subfamily B member 1): pIC50 7.11; enzyme
- NOX4 (NADPH oxidase 4): pIC50 6.17; enzyme
- SRC (SRC proto-oncogene, non-receptor tyrosine kinase): pIC50 6.92; kinase
- AMY1A (amylase alpha 1A): pIC50 4.67; enzyme
- ABCB1 (ATP binding cassette subfamily B member 1): pKd 5.15; transporter
- PSMB5 (proteasome 20S subunit beta 5): pIC50 5.7; enzyme
- ALOX5 (arachidonate 5-lipoxygenase): pIC50 6.1; enzyme
- KDM1A (lysine demethylase 1A): pIC50 5.9; enzyme
- KARS1 (lysyl-tRNA synthetase 1): pIC50 4.7; enzyme
- MAOA (monoamine oxidase A): pIC50 5.55; enzyme
- CYP1A1 (cytochrome P450 family 1 subfamily A member 1): pEC50 5.06; enzyme
- CAMK2B (calcium/calmodulin dependent protein kinase II beta): pIC50 5.52; kinase
- AKR1B1 (aldo-keto reductase family 1 member B): pIC50 7.83; enzyme
- CCNB1 (cyclin B1): pIC50 4.7; kinase
